Phenotype: increased leiomyosarcoma incidence
Species: Mus musculus
Database: Mouse Genome Informatics, Mammalian Phenotype annotations of single-gene genotypes
Description: greater than the expected number of a malignant tumor derived from smooth (nonstriated) muscle, occurring in a specific population in a given time period
Identifier: MP:0002035
Parent terms: is a increased sarcoma incidence; is a increased muscle tumor incidence

Genes whose perturbation gives this phenotype (4):
- Plk3 (polo like kinase 3): Plk3<tm1Dai>/Plk3<tm1Dai> PMID:18519666
- Psmb9 (proteasome (prosome, macropain) subunit, beta type 9 (large multifunctional peptidase 2)): Psmb9<tm1Stl>/Psmb9<tm1Stl> PMID:11782352
- Trp53 (transformation related protein 53): Trp53<tm1Tyj>/Trp53<+> PMID:7922305; Trp53<tm1.1Thst>/Trp53<tm1.1Thst> PMID:23665223
- Tsc1 (TSC complex subunit 1): Tsc1<tm1Hin>/Tsc1<+> PMID:11438694
